Organism: Homo sapiens
Source: miEAA, miRPathDB GO Biological process mature

microRNAs (1):
hsa-miR-30a-3p

microRNA set: positive regulation of transcription from RNA polymerase II promoter involved in unfolded protein response
